Organism: Drosophila melanogaster
Source: Gene Ontology annotations
Aspect: cellular component
Evidence codes: IBA biological aspect of ancestor

Genes annotated directly: part of, IBA (25):
CG11828, CG15539, CG15864, CG18231, CG18233, CG18234, CG18749, CG31013, CG31016, CG31021, CG31371, CG31524, CG32199, CG32201, CG34345, CG4174, CG9698, PH4alphaEFB, PH4alphaMP, PH4alphaNE1, PH4alphaNE2, PH4alphaNE3, PH4alphaPV, PH4alphaSG1, PH4alphaSG2

GO term: procollagen-proline 4-dioxygenase complex
A protein complex that catalyzes the formation of procollagen trans-4-hydroxy-L-proline and succinate from procollagen L-proline and 2-oxoglutarate, requiring Fe2+ and ascorbate. Contains two alpha subunits that contribute to most parts of the catalytic sites, and two beta subunits that are identical to protein-disulfide isomerase.
Identifier: GO:0016222
Parent terms: is a endoplasmic reticulum protein-containing complex; is a oxidoreductase complex
